Relations of Homo sapiens LINC00623 in curated interaction databases, through Pathway Commons

LINC00623 interacts with NAT10 (BioGRID) [PMID 35978332]; USP39 (BioGRID) [PMID 35978332].